MP_SMALL_SECOND_PHARYNGEAL_ARCH
Mus musculus, MSigDB 2026.2.Mm, Mammalian Phenotype Ontology

reduced size of the second branchial arch

Exact source: MP:0006344

Members (13):
Hif1a, Ednra, Edn1, Tbx1, Ptch1, Fgfr1, Mapk7, Csnk2a1, Efnb2, Med23, Hoxa1, Foxo1, Itgb1
